Disease: Bardet-Biedl syndrome 4
Species: Danio rerio
Database: Alliance of Genome Resources disease annotations
Description: A Bardet-Biedl syndrome that has material basis in homozygous mutation in the BBS4 gene on chromosome 15q24.
Identifier: DOID:0110126
Synonyms: BBS4; BBS4-related condition
Parent terms: is a Bardet-Biedl syndrome
Evidence codes: IEA electronic annotation

Associated genes (1):
- bbs4 (Bardet-Biedl syndrome 4): implicated via orthology, IEA based on BBS4 (Hsa), Bbs4 (Mmu)
